Transcription factor: CRX (cone-rod homeobox)
Species: Homo sapiens
Database: DoRothEA, low-confidence levels D and E
Confidence scale: A (highest, curated) to E (lowest, predicted from motifs or co-expression)

Confidence E, negative mode of regulation (1):
RHO

Confidence E, positive mode of regulation (583):
A2ML1 AADAT ABCA4 ABCB7 ABCB8 ABCG4 ABHD10 ABHD18 ACAA2 ACADVL ACOX1 ACOX2 ADA ADGRF3 ADGRG4 ADSS2 AFF3 AHDC1 AKAP19 ALKBH3 AMBRA1 ANAPC16 ANGPTL1 ANKLE1 ANKRD13A
ANKRD9 ANKS1A AP1S3 APPL1 AQP11 AQP3 AQP7 ARHGAP21 ARHGAP32 ARHGEF10L ARHGEF28 ARK2C ARTN ASS1 ATAD1 ATAD3C ATP11B ATP12A ATP13A4 ATP13A5 ATP6V1B1 ATP8B4 BAALC BAAT BAZ2A
BBS10 BBS4 BCDIN3D BCKDHA BCL2L13 BCO1 BDKRB1 BDP1 BEST1 BNIP5 BRD4 BRSK2 BZW2 C1QBP C4orf33 C4orf46 CABP4 CACNA1A CACNA2D4 CADM2 CALCR CALHM2 CAMK1G CAPN2 CAPNS2
CATSPERB CC2D1A CCDC110 CCDC12 CCDC120 CCDC85A CCDC88C CCL15 CCND2 CCT6B CDC50A CDH12 CDHR4 CDIPT CDKN2B CDON CELF6 CEP57 CER1 CES1 CFAP91 CFAP92 CFLAR CGREF1 CHD5
CHD7 CHODL CHRNE CIAPIN1 CINP CIZ1 CLDN18 CLDN19 CLDN2 CLEC4M CLRN3 CLUH CNBD2 CNPY1 CNTN4 CNTNAP2 COLEC11 CPS1 CPXCR1 CREB5 CREG2 CREM CSF3R CUL9 CXCR6
CXorf51B CYBRD1 CYRIB CYTH1 DAB1 DAZAP2 DCST1 DCST2 DCT DCTN1 DCX DDHD1 DDX42 DDX54 DDX60 DDX60L DEFB107B DENND1A DENND2A DENND2B DHFR2 DHRS4L2 DHX33 DLEU7 DNAJB4
DOCK11 DOK6 DONSON DPH1 DPPA5 DSTYK DTX2 DYNC1H1 EFCC1 EHHADH ELK4 ENPP2 ENSA ENTHD1 EPB42 EPHB1 EPHX1 EPN2 ERG ERG28 ERO1A EXOSC5 EXPH5 F2 FADS6
FAIM2 FAM76B FAM81B FAM86B1 FASTKD2 FBXL15 FCRL2 FDFT1 FGF17 FGFR1OP2 FHL1 FHL2 FIRRM FUZ FXYD6 FXYD6-FXYD2 FYN FZD4 GABRA1 GABRR3 GALNT11 GALP GARIN1A GATA4 GBP2
GBP5 GCM2 GCOM1 GEMIN5 GGCX GHRHR GIGYF1 GNAS GNAT2 GNB5 GORASP2 GPR85 GPRC5C GRB14 GRIK5 GRM4 H4C3 HABP2 HBQ1 HDDC2 HIP1R HJV HLA-DPA1 HLA-DPB1 HMGA1
HMX3 HOXA3 HOXC5 HP1BP3 HRH1 IBTK IER3 IFITM10 IGDCC3 IGFLR1 IGSF8 IL22RA2 IMMP2L INTS13 IQCF5 IQCK IRF3 IRGM ISG20 ISL1 JADE3 JDP2 KANK1 KAT5 KCNF1
KCNH4 KCNN2 KCNT2 KCTD15 KCTD21 KERA KHSRP KIFC3 KIZ KLHDC2 KLHL14 KMT2E KRABD1 KRT40 KRTAP10-6 KRTAP21-3 KRTAP27-1 LAMA1 LAX1 LCP2 LDB3 LDOC1 LENG1 LGI3 LGR6
LHB LIPE LPAR1 LPAR3 LRP4 LRRC37A LRRC37A2 LRRC37A3 LRRC37B LRRFIP1 LTA4H MACROD2 MACROH2A1 MAFF MAGI1 MAP1S MAP3K12 MAP3K7CL MAPK10 MARCHF9 MARK3 MAST4 MATN1 MB MBNL2
MDGA2 MDH1B MEA1 MEIS1 MESD METTL21C MIDEAS MIPOL1 MLLT6 MPRIP MPV17 MRGPRX4 MROH8 MRPL32 MRPL35 MRPL50 MRPS15 MRPS23 MRRF MSRA MTBP MTCL1 MYCN NAA40 NAALADL2
NAIP NAV2 NBEAL2 NBPF11 NCALD NCOA1 NCOA7 NDUFV2 NEK4 NEK7 NFASC NFX1 NHS NIBAN1 NIBAN3 NINJ2 NIPSNAP1 NOL4L NOTCH4 NPLOC4 NPM3 NR2E3 NR4A3 NRL NSD2
NSUN3 NSUN4 NT5C3A NUBP1 NUDCD3 NUMA1 NUMB NXF2 NXF2B ODF2 OGA OLA1 OR10J5 OR14J1 OR2T10 OR4K1 OR5B21 OR8B8 OSBPL10 OTUD7A PADI1 PAK3 PCDH11X PCDH11Y PCDH15
PCDHAC2 PCM1 PDE1A PDE4C PDE6B PEX16 PEX5L PGPEP1L PHKB PHKG1 PIGH PIK3IP1 PIP4K2A PITRM1 PIWIL2 PLA2G4C PLA2G5 PLCH1 PLP1 PLPPR1 PMS2 POFUT4 POU2F1 PPDPFL PPM1A
PPM1N PPP2R2C PPP2R3A PPRC1 PRKAG2 PRMT1 PRR16 PRR5L PRRG3 PRSS41 PSMB10 PSMC6 PSMD11 PTN PUM2 PXK PYGL RAB13 RAB38 RABL6 RASGEF1C RASSF3 RAX2 RBM26 RBP3
RDH10 RDH12 RDM1 RETNLB RGMA RIPOR1 RNF207 RP1L1 RPL4 RPL7 RRAS2 RS1 RSPH14 RSPO2 RTN2 RUNX1T1 RXFP1 RXRB S100A8 SALL2 SCAMP5 SCAND1 SCHIP1 SCIN SEC22C
SEC24D SELENOW SEMA4B SENP3 SERPINB12 SETD1A SGCG SGMS2 SH3D19 SIGMAR1 SLAIN1 SLAMF9 SLC12A6 SLC14A2 SLC1A7 SLC25A30 SLC25A42 SLC25A45 SLC25A5 SLC26A4 SLC26A5 SLC27A5 SLC30A8 SLC39A7 SLC4A4
SLC9A7 SMG5 SNX14 SORBS2 SOX13 SOX6 SP2 SPECC1L SPINK5 SPRING1 SRPK2 SRSF1 SRSF2 SRSF5 SSR2 ST6GAL1 STYXL1 SUGCT SULT2B1 SUN1 SUPV3L1 SYBU SYNE1 SYNE2 TAF12
TARBP2 TAS2R39 TBC1D31 TBC1D5 TCEAL8 TIMM50 TIPARP TMC1 TMC3 TMC5 TMCC3 TMEM109 TMEM121 TMEM254 TMEM31 TMEM50B TMEM52B TMEM59 TMEM79 TNFSF10 TNIK TNIP1 TNMD TNPO2 TNRC6B
TNXB TOR2A TP53TG3 TP53TG3B TP53TG3D TP53TG5 TPM3 TRAPPC6B TRAPPC9 TRIM66 TRMT10C TRPC4AP TRPC5OS TRPC7 TSEN15 TSPAN8 TTI1 TTLL5 TUBGCP6 TYRP1 UBE2S UBE2Z UBR3 UGT2A1 USP53
VDAC3 VGLL1 VPS13B VSIG8 VWA3A WASF3 WFIKKN2 WSCD1 XK XPA XRCC4 YPEL2 YY1AP1 ZBTB22 ZDHHC22 ZMYM5 ZNF107 ZNF12 ZNF189 ZNF225 ZNF383 ZNF384 ZNF540 ZNF589 ZNF668
ZNF687 ZNF761 ZNF775 ZNF781 ZNF80 ZNF839 ZNFX1 ZP3
